# WAY-323196

Organism: Homo sapiens
Source: Probes & Drugs

Targets (13):
- ALDH1A1 (aldehyde dehydrogenase 1 family member A1): biochemical pActivity 4.5
- ALOX15 (arachidonate 15-lipoxygenase): biochemical pActivity 5.4
- CASP1 (caspase 1): biochemical pActivity 5.0
- CASP7 (caspase 7): biochemical pActivity 5.0
- FBXO3 (F-box protein 3): biochemical pActivity 4.85
- GAA (alpha glucosidase): biochemical pActivity 4.97
- HPGD (15-hydroxyprostaglandin dehydrogenase): biochemical pActivity 4.55
- HSD17B10 (hydroxysteroid 17-beta dehydrogenase 10): biochemical pActivity 4.6
- KDM4E (lysine demethylase 4E): biochemical pActivity 4.5
- KMT2A (lysine methyltransferase 2A): biochemical pActivity 4.68
- MAPK1 (mitogen-activated protein kinase 1): biochemical pActivity 4.8
- MAPT (microtubule associated protein tau): biochemical pActivity 4.6
- MEN1 (menin 1): biochemical pActivity 4.68
